InterPro Predicted Protein Domain Annotations
Organism: Homo sapiens
Source: Harmonizome
Protein domains predicted for gene products based on sequence similarity to known domain signatures

## Mitochondrial import receptor subunit TOM6 homologue
Genes: TOMM6

## Succinyl-CoA ligase, alpha subunit
Genes: ACLY, SUCLG1

## Kinesin-like protein KIF22 (Kid)
Genes: KIF22

## Kinetochore protein Cenp-F/LEK1, Rb protein-binding domain
Genes: CENPF

## Cytochrome c oxidase subunit III
Genes: MT-CO3

## IQ domain-containing protein J
Genes: IQCJ

## Storkhead-box protein, winged-helix domain
Genes: STOX1, STOX2

## DNA-directed RNA polymerase, helix hairpin domain
Genes: POLRMT

## Transducer of regulated CREB activity, C-terminal
Genes: CRTC1, CRTC2, CRTC3

## Ribosomal protein L23/L15e core domain
Genes: MRPL23, RPL15, RPL23A, RPS24

## NEDD4-binding protein 2-like 2
Genes: N4BP2L2

## CTP synthase, N-terminal
Genes: CTPS1, CTPS2

## Suppressor of cytokine signalling 3
Genes: SOCS3

## Monensin-resistant homologue 2
Genes: MON2

## Peptidoglycan recognition protein family domain, metazoa/bacteria
Genes: PGLYRP1, PGLYRP2, PGLYRP3, PGLYRP4

## Methionine adenosyltransferase 2 subunit beta
Genes: MAT2B

## Homeobox engrailed, C-terminal
Genes: EN1, EN2

## Proteasome/cyclosome repeat
Genes: PSMD1, PSMD2

## NADH pyrophosphatase-like, N-terminal
Genes: NUDT12, NUDT13

## Ribosomal RNA methyltransferase FtsJ domain
Genes: CMTR1, CMTR2, FTSJ1, MRM2, FTSJ3

## Armadillo repeat-containing protein 4
Genes: ODAD2

## Conserved oligomeric Golgi complex subunit 8, Metazoal and Viridiplantae
Genes: COG8

## ATPase, V0 complex, subunit e1/e2, metazoa
Genes: ATP6V0E1, ATP6V0E2

## Matrix metalloproteinase-27
Genes: MMP27

## Beta-2-glycoprotein-1 fifth domain
Genes: APOH

## Ribosomal protein S26e
Genes: LOC101929876

## Glutathione S-transferase, omega-class
Genes: GSTO1, GSTO2

## B Cell Lymphoma 9
Genes: BCL9, BCL9L

## Synapsin, ATP-binding domain
Genes: SYN1, SYN2, SYN3

## Sirtuin, class III
Genes: SIRT5

